GSK-1059615
Homo sapiens, DGIdb

Targets (8):
- PIK3CA (phosphatidylinositol-4,5-bisphosphate 3-kinase catalytic subunit alpha): inhibitor; ChEMBL
- PIK3CB (phosphatidylinositol-4,5-bisphosphate 3-kinase catalytic subunit beta): inhibitor; ChEMBL
- PIK3CD (phosphatidylinositol-4,5-bisphosphate 3-kinase catalytic subunit delta): inhibitor; ChEMBL
- PIK3CG (phosphatidylinositol-4,5-bisphosphate 3-kinase catalytic subunit gamma): inhibitor; ChEMBL
- PIK3R1 (phosphoinositide-3-kinase regulatory subunit 1): inhibitor; ChEMBL
- PIK3R2 (phosphoinositide-3-kinase regulatory subunit 2): inhibitor; ChEMBL
- PIK3R3 (phosphoinositide-3-kinase regulatory subunit 3): inhibitor; ChEMBL
- PIK3R5 (phosphoinositide-3-kinase regulatory subunit 5): inhibitor; ChEMBL
